# Sox3

Organism: Mus musculus (genes given as human orthologs)
Source: Harmonizome dataset JASPAR Predicted Mouse Transcription Factor Targets 2025
Set type: transcription factor
Association: target gene-transcription factor associations predicted using known transcription factor binding site motifs
Measurement: association by computational motif search

SRY (sex determining region Y)-box 3. This gene encodes a member of the SOX (SRY-related HMG-box) family of transcription factors involved in the regulation of embryonic development and in the determination of the cell fate. The encoded protein may act as a transcriptional regulator after forming a protein complex with other proteins. Mutations in this gene have been associated with X-linked mental retardation with growth hormone deficiency. [provided by RefSeq, Jul 2008] (NCBI Entrez Gene Database, 6658)

Genes (1463):
SYCP3, PRAMEF7, DEFA6, SPIN2B, VN1R5, OR8K3, ALYREF, OR5P2, RBMY1D, ZNF34, MSANTD5, OR5B3, MAGEA10, KRTAP4-5, PRL, MRGPRX1, SERPINB9, OR8G5, CLDN34, OR4A16, EIF1AY, OR14C36, OR4C15, FPR2, KLRC1,
ZNF429, KRTAP4-3, PCDHB5, PRSS2, SPOP, TAS2R14, POTEA, LY6S, TCL1B, IFNA7, CHIA, OR4C46, SLC22A9, HSD3B1, SPATA31F1, OR10A3, OR7E24, GBP6, CES2, SIRPB1, ZNF780A, OR2AG2, SERPINA3, SSX4B, OR4X2,
OR5H15, OR2T5, OR4D10, SLC48A1, OR5AN1, OR5D18, OR8D1, RNASE3, OR2A14, ZNF845, OR10AG1, CYP3A5, PCDHB4, OR14A2, FAM9B, FBXW12, SERPINB6, OR4K15, FAIM, LOC107987479, AADACL4, CWC22, OR5T2, KRTAP10-11, OR7G2,
PHF11, OR2A1, CLEC2D, TAS2R10, S100A9, RDH16, OBP2B, OR5M9, OR2H1, GZMK, OR5AC2, OR7G1, SLCO1A2, TAS2R46, H4C15, KNG1, SERPINA1, DCAF8L1, OR6C76, MS4A6A, ZIK1, AKAP4, ZNF233, UGT1A7, MED12,
SOAT2, OR2Y1, APOL3, CLRN3, OR3A1, OR4F17, H2AB2, CCR1, COPS3, OAS1, PCDHGA5, TMEM252, PCDHA2, DNMT3B, BGLAP, IFIT1B, ANG, OR8H3, SENP7, PGLYRP1, GZMB, GPR34, DYNLT1, NTS, ZNF212,
OR13A1, OR10AD1, LILRB5, C8A, TAS2R13, JKAMP, MRPS35, CLPS, OR4C16, POM121L12, SMIM40, ADAM20, MAGEB18, AKR1B10, MNDA, PTOV1, H2BC13, ADH7, GAPT, TCP10L, ERVFRD-1, CD300LF, CSTA, OR52E6, ZNF561,
PIGR, SLPI, LOC112694756, CTAG1B, OR8K5, MYEF2, TAC4, HUWE1, LITAFD, LZTS1, PDCL3, PPM1F, PCDHA9, NUP210L, WTAP, OR4C6, SLC60A2, ATAT1, KRTAP13-3, CES1, PRR23B, OR5L1, OR8B3, BUB1B-PAK6, VLDLR,
RNASEH1, OR6C3, RBMX2, RB1CC1, GRAPL, TMOD4, GJA8, DHCR24, SULT2A1, RBM25, CDCA7L, PRR18, OTOL1, OR51B6, IFNE, OR51T1, HELQ, MRPS18C, PDE6H, SLCO1B1, RSBN1, OR8K1, LLGL1, SLC13A2, GIMAP5,
OR5K4, OR10X1, ZNF358, OR4B1, ZCCHC12, ZNF292, AGXT2, OR5D14, ANKRD42-DT, CD226, ZFP92, NT5C1B-RDH14, FNDC9, OR5F1, SKA1, CDRT4, CYP2A7, GPR37, TEDDM1, CES3, RTP4, TAS1R2, TAOK2, FBXL15, ZNF286A,
CAV2, MGAM, FOXI2, CYP4F8, PNKD, OR2W1, AOC1, SLC12A8, CD1D, OR51V1, TNFRSF10D, DNAH7, KIF4B, MSMB, CA13, LY6L, GSDMC, ACOT1, MIOS, DYSF, SLC22A5, C4A, PCDHGA8, SLC39A12, DDX59-AS1,
CDHR4, OR7G3, NLRP12, ZNF22, RBM4B, GARIN3, OR13F1, LRMDA, OR6F1, CD209, CLDN20, KRTAP27-1, MAPK8, FLAD1, KCNH8, CLDN4, SNTN, MAP4K5, MSANTD3-TMEFF1, ATG4A, EIF4A3, UCHL3, KLRB1, PEX16, OR51F1,
LRRC58, BICD2, FCER1A, WBP1, OR52J3, SP7, S1PR4, KRTAP13-2, BRD1, SLC7A8, KLHL28, TOGARAM1, VSIG10L, IFNL2, CPXCR1, CCL11, NR2E3, MMP23B, GLMN, SMYD1, SPTLC3, CCDC54, SLC13A1, OR6C75, SELENOK,
BTBD17, PCSK7, VN1R4, DGUOK, RAG2, MAPRE2, EPC1, VPREB1, OR13G1, OR2A25, ABCB8, FBH1, NUTF2, PSMA4, PCDHA4, CLCN6, FBXO47, CCL27, PDZD2, SLC24A5, PDCD1LG2, CFHR1, SH2D1B, SLCO2A1, OR5K3,
LRATD1, P2RX7, SACS, ARB2A, MPP3, EGFL7, ATP2B4, LDHAL6B, PCDHB6, DEGS1, CYP4F12, FMO4, TM4SF20, RIOX2, SLC38A1, PHB2, EMG1, GPR52, MED10, TFAP2B, ZNF354C, OR4S2, CLEC4C, NTRK3, PCMT1,
LATS1, EFCAB7, BRMS1L, MNS1, KIR2DL4, OR10A2, OR52N2, UBL4A, TMC1, PPME1, KPNA2, DCUN1D1, SAMSN1, TEX101, MGAM2, MRPS24, PSMD8, SNRNP27, KRTAP26-1, GRAMD2B, KCNJ13, HSD11B1, ADCY10, H2AC4, SPEM3,
NLRP9, CDC42EP2, CBX2, SEPTIN6, PTRH2, OR52H1, SLX1A, OR56B1, PLIN5, ZMYND19, CCDC30, TTC9B, ADGRG7, EIF4ENIF1, GRIPAP1, FAM169A, OR5D3, UBASH3B, OR6K2, OR5T3, AQR, SLTM, LASP1, OR10V1, ASCL3,
ELFN1, ODF1, SERPINA2, COX20, SPINK9, SERPINB1, AMN1, RBM4, LRRC61, PRPF38B, NBEAL1, CTSO, RASL10B, TSPAN13, SCN3A, UPP1, CSN1S1, TMCO1, SPATA31H1, IFNG, MPZ, PCDHB12, VIPR2, TP53RK, SAXO1,
WWP2, TUBAL3, XRCC4, TMEM167A, TKTL1, RSPH10B, ZZZ3, DDAH2, CYP4F2, GPR39, LPA, OR2AJ1, AFG2B, CPA4, GNL2, SEC11A, TANK, EDC4, TSPAN32, HBZ, DDO, AP1S3, CD200R1, CLU, CCDC126,
OST4, CERS2, UPK2, CSF3R, MTMR12, COL5A3, GAPDH, CASQ2, STAMBPL1, PNMA8A, OR13C8, SUB1, ERICH2, ZNF775, TTC39A, PHLDA2, NMRAL1, TPGS1, BANF2, H2AP, SAAL1, TINAG, ACKR4, PTGER2, ZDHHC9,
PPM1J, OR6B1, OR5B12, BTG2, NOX1, APOC3, SIAH1, HLA-DQB2, HDAC11, TNNC2, GSDMD, STK24, UBE2A, GMFB, SLC25A52, TRIM6-TRIM34, HECW1, PLPP6, C1D, OR4C45, ADAT2, OR7A17, SELENOP, RTL8C, TMEM63C,
SERPINB3, HAT1, ANXA13, UBE2I, ARL5A, HIBADH, CRYAB, HID1, PTP4A1, TMEM248, DAND5, DDI1, AAAS, SHOC1, SYNE4, RAB6A, TRIR, IRAK1, CATSPERG, SLC16A5, BRD8, KIF20A, RPL15, TAS2R40, TIPE2,
SERPINB10, IL36R, NDUFAF4, ERH, TSPAN10, UXT, F2RL2, ABI3BP, DNAJC5, KIF3C, SLC17A7, MS4A18, HSP90AA1, TMCC3, ABCC1, DQX1, ING4, RSU1, TEKTL1, KLK1, PLK4, TMEM94, MT4, PPY, CBR1,
CNTN2, ZYG11B, PRDX5, INHBE, SRFBP1, TOM1, ALDH1A1, DUSP12, CHMP2A, EQTN, CD300C, YARS2, SLC9A4, TRIM43B, HAMP, SLC36A3, CRTC1, B4GALT7, CPB2, RRS1, SLC68A1, SERPINA5, COLQ, CHORDC1, SPECC1,
NRDE2, RNF128, MANEA, CAMKV, PCDHA10, CALD1, MOCOS, LALBA, DIDO1, ZNF121, UGT2A1, SMIM10L1, FAM89B, RNF207, WDR83OS, CAPZA2, LGALS3, SLC12A3, GATAD1, MATN2, SNX30, AKR1D1, SLAMF1, OR2T7, MTMR9,
GLIPR1L1, GNAL, ZNF397, UGT1A1, TMEM258, NAALAD2, GUCA1ANB-GUCA1A, GGT6, TMEM168, PIAS1, SHB, PVRIG, WDR17, AIF1L, PINX1, FYN, SSBP3, BCKDHA, TAS2R60, TELO2, MARCO, NDFIP2, B9D1, HARS1, SCO2,
TEAD3, CIC, OR4C11, EIF4E2, ARL9, ZSCAN5B, PCDHB3, CHN1, CFAP58, IMPG2, SFRP4, QTRT2, PIGT, TSPO, ATL3, CRYGS, KCNJ5, SPINK13, LIN28A, PRSS53, LIFR, ZNF445, SOX2, SEPTIN5, DEFB135,
TSPAN9, RAB3B, TRIM37, KLF17, SCAF8, GPR180, CD37, TEX26, OR51Q1, MTHFR, HCRT, CACNA1C, ACOT9, OR10A4, KLF7, CA3, DPEP2, LRRCC1, GLIPR2, ITGA11, RBMXL3, RNF103-CHMP3, GPHB5, ATP6V1B1, PMIS2,
SOX30, FCER2, TMEM278, GPC2, STAG3, ERCC6, R3HDM4, FAM110C, TIMMDC1, RPS6KA3, SLC5A1, KCNH7, CPSF3, SLC39A2, FUBP1, DNAJB4, OR8S1, TRAT1, TSHB, HSPA5, FRRS1L, NMUR2, ZNF287, HDDC2, ANGPTL3,
CACNB1, NAALADL1, PRDM13, HOXD9, CEP72, PSME1, ANO3, RNF214, MMP1, CA14, GSR, NT5DC2, GAL3ST3, NOXRED1, FBXO15, CYP26B1, RBAK-RBAKDN, ZNF395, RNASE1, FIGLA, PSORS1C2, JAGN1, FAM171A1, OR4X1, FZR1,
DEFB136, CNDP1, APCS, IL4, KCNK13, BMP3, OR10H3, TMEM131L, DYNC1I1, PPP1R2B, CEP170, PHKA2, OR4C12, OR4F6, CYRIA, MTERF2, FRMD3, MOBP, SMIM22, OTOA, PELI1, DNAH1, ASCC3, TGFBRAP1, RGS2,
KRT5, RFPL4B, NUPR1, ELAVL4, C2CD3, DOK5, CCL28, MGAT5B, TCEAL6, MUC3B, ALKBH8, MPZL2, SEC31A, ACACA, TADA2A, PEX26, ASPSCR1, DSG4, UBA1, PATE3, DEFB105B, SLC46A3, TMEM126A, COCH, SSPN,
LOC105378220, TAFA2, SAMD8, PSMG1, RHOT2, CYP2E1, METTL2B, DNAAF4, FOXL1, CHST10, CPEB3, SPINK14, MYBL1, PLEKHS1, INS, SGO1, OR10Q1, ZMYM1, SLC2A2, MYH7, TAL1, OR51C1, TCF12, DSG3, INKA2,
FBXO17, CYP1B1, BOLA2B, IGIP, PMP22, MPEG1, ANKRD16, CRISP1, GALNT11, MROH2B, LAX1, ABCC2, CSGALNACT1, PLA2G4C, ASCL4, ZNF420, TMEM242, OR2A12, CENPP, FAM228A, PLA2G2C, FDPS, ANPEP, FOXJ2, CDHR3,
TREX2, RLIG1, CTTNBP2NL, CTSC, AMIGO2, PCED1B, MACROH2A1, OTOR, SRD5A2, FRAT1, CLEC10A, DUS1L, LGALSL, LDAH, HACD4, RBM12B, PZP, SUSD5, HLA-DRA, NANS, HCST, NUP62, NRP1, DEFB118, HIGD1C,
STK39, DCX, PROSER1, MRGBP, DYNLRB1, CCDC182, CLK4, WSCD1, CST3, COQ8B, OR6C70, SPATA46, CIPC, IQCF1, ERBIN, TMSB4Y, SUN2, GCC1, RDH11, YES1, ARMC3, ZKSCAN4, DENND2D, DPM2, OR10G9,
CDKAL1, TNFAIP8, MLLT10, MYCBP, UBE2E2, KLK6, ARRB2, OR52A5, CHMP1B, ADCY4, ZNF519, ABCB1, OR2AK2, ADNP, CALCRL, NEK4, PTPN9, OR6B3, LIAT1, CHST7, POT1, LYZL2, ABCA4, ZWILCH, KLRK1,
PBLD, CDC42, ARF5, ATP6V1A, MSR1, SH3RF2, SCARB2, SPSB3, NUBP2, OR7D4, PIAS4, VDAC2, MARCHF10, A1CF, ST20-MTHFS, ACTMAP, KRTAP1-4, OSTC, CHRNA3, TLR9, IL22, ZNF518B, GPR87, SLC14A2, SNAI1,
MRPL11, UBR1, HNRNPAB, PCGF3, HSD17B12, PITRM1, PIGU, CCL20, UTP14C, PRPF18, OR1A2, OR8U3, ZC4H2, AGXT, GPR26, GABRB1, GABRA4, IPCEF1, GPR82, LMTK1, AK4, OR1B1, TBC1D21, OR51I2, TLR8,
GRAMD4, FUNDC1, IPPK, FRMPD3, KCNE3, E2F3, PPM1A, ABLIM1, GHRHR, THOC2, PCK1, IL6ST, OR2AT4, YEATS2, RPTN, NRAS, OR1I1, RNASE4, MTFP1, CKMT2, IST1, SDHC, PASD1, TERF2, ELF5,
HEY2, CXCL10, DYNC2I1, PLA2G10, INTS4, KCTD7, RPS14, H2AZ2, AQP12B, PFKFB3, KDM4A, LRP12, OR2D3, ASPDH, PKD1L1, SLC35A3, OCA2, S100A11, RANBP10, KAT2B, OR13D1, HEATR3, TOM1L1, FSD2, CAVIN4,
TARS2, VCPKMT, DRC1, SPRR4, CSTB, GAD2, FEN1, IL21R, TPSB2, TIMM17B, GALP, FBN2, CDC42EP3, PPP1R14D, TEKT1, RTP1, OR2L13, RBIS, ANKRD40, KLHL4, LANCL2, SAXO2, FAM133B, EFL1, NIPSNAP3A,
LRP10, PROM2, ACTBL2, NMT1, DDX39B, DCAKD, SMPDL3A, FAF1, TTC36, ZNF263, MFSD8, ABHD18, ACTG1, TREML4, LMBRD1, OR2D2, PRKD2, FAM163B, FBXW2, KRTAP5-11, TLN2, ZBTB32, EVL, RBM7, STMN2,
KRT36, ARHGEF33, ZBED6, AXIN1, MMS22L, RNF10, ZC3H11C, SLC4A1, BLOC1S5, NME7, VSIG1, DDX39A, CSTF2, VTA1, ECI2, TRABD, IL21, ZNF414, DHRS7, ASB5, SPATA6L, TJP3, TRIM5, ACOT13, TDP2,
TMEM268, BOLA1, H2AC21, ZWINT, VEPH1, CDY2A, ZNG1F, CXCR4, LSG1, LOXL3, ARNT2, WFDC11, JADE3, TMPRSS15, EMC9, OR4K1, BSDC1, EFCC1, HINT3, SEPHS1, DHX40, ITM2B, ERN2, TAF7L, SUPT20HL2,
ODAPH, RBM47, BEX4, DMRTA1, TLR1, TRAF4, TGM4, OR2B6, ENTHD1, TMEM232, LAPTM4A, SCP2D1, STX7, SRGN, EXD2, SUMO2, SPAG11A, STAB1, GALNS, ARHGAP29, SVIP, ABHD2, TRAPPC2L, CDK2AP1, EIF1B,
CDC40, CIMIP3, TMIGD1, DNPEP, TRPC4AP, ARL11, TOX2, TNFSF4, COL3A1, TMT1A, APLP1, ADRB2, MAPT, CDCA4, TNFSF14, SBSN, RAB36, ATG14, SPATA31G1, SLC6A15, C1S, OR6S1, CAPSL, FERRY3, ARRB1,
CHD7, ARHGEF7, CEP135, PEX3, HEMGN, TIMP3, SLC3A1, REPS2, ZSWIM8, COX6C, GRK2, PDAP1, P2RY13, DBN1, GLIPR1L2, OR2C1, ENO1, NDUFA2, H2BC4, COX7A2L, MGAT4C, PSMB4, LRR1, BPIFB2, LRRD1,
STIM2, HNRNPC, CUL1, SGO2, GSG1L2, PJA2, PSMA7, CACNB3, HFE, MLXIPL, SLC30A8, PIAS2, DDIT4L, GLS2, APEX2, SEPTIN10, TSTD2, TPP2, ENO4, HSPA12A, ALDOB, PCDHB7, DMTF1, TSPAN8, STAT4,
NOTCH1, ANGPTL7, POLRMT, CRIP2, CD79A, MTCH2, LGMN, SMARCC1, DACT3, HOXD11, KRT75, PGAP1, SLC16A4, USF1, NDRG4, STYK1, KIF5A, PLAAT5, GABPB1, NSG1, CDK16, APH1B, CFAP157, YWHAB, C1QTNF1,
IL1RN, ULK2, PSMA1, PCDHGA6, BCL2A1, LSR, NKX2-5, RHOBTB3, C1QTNF9B, BPNT2, EIF5, HRH4, IL36G, ING1, VWF, CCDC184, ZNF558, SMIM38, CD5, CFI, LY6G5B, ERLIN2, EDEM2, RXFP1, IL31RA,
SH2D2A, TEKTIP1, DEFB132, TCP11X1, OR56A3, TMEM39A, MAGED1, PIGG, TAF12, BORCS5, UBE2V1, GLUL, GADL1, TEX47, TUBA1A, ACSBG1, SEC11C, TPO, TSGA10, ARAP1, DDX17, CTSS, INSC, ADAT3, SH2D6,
CD19, COLEC11, CCNT1, MAGI3, FCMR, SPMIP11, MYCL, CNTLN, DHX15, MOGAT2, RBMX, BCL9L, DSG1, STARD3, OR52R1, NOPCHAP1, CDH15, CD52, RTP3, OLA1, UBXN8, REG1A, PSMD12, FBN1, DRD3,
AKAP9, CES4A, CHURC1, MPLKIP, MILR1, CHURC1-FNTB, CRYBA2, CHAC2, SGK3, CTNNBL1, OR4L1, FUT7, STK40, SETD2, ARL2, NAIF1, ACKR1, PXDN, RAB7B, KIF2B, CD74, ACCS, LRRTM4, SRMS, RAMAC,
ADRA1D, TMEM236, CUZD1, NKD1, SNRPN, FAM162B, CNIH2, TRHR, NFYA, CA5B, WFDC8, GLTPD2, XIAP, TCAIM, RBM6, DHX58, ASF1A, SF3A3, SERBP1, COMT, TXNRD2, CUL4B, DNAJC4, TTC6, CSTL1,
MUCL3, GABRE, COBL, RNF144A, CBLN1, RPL39, ZBTB11, CIRBP, TUBA8, WNT2, OR52N1, SNRPE, CLDN1, HAVCR1, ACAA1, NPAS1, HNF1A, CLDN11, TNXB, TK2, GLYAT, TOR4A, CSRP1, MCMDC2, SPCS3,
POLR1A, LARP4B, ABCG8, TMEM109, TMPRSS12, DPYSL5, HIF1AN, OR9H1, OMG, BPIFA1, PCGF2, MTM1, B2M, MRPL44, WDFY1, DNMT3L, TYW2, ADAP2, TREX1, HBA2, MTFMT, GPX6, CORT, TSR1, CFAP36,
MUC20, RHOBTB1, VEGFD, LKAAEAR1, GNRH1, GPR31, JOSD2, SLC22A12, DNTT, SPAM1, GET1, ZNF605, SAP18, XAF1, PUF60, TEX13D, PRSS8, PACRGL, STX18, RFLNA, ACVR1B, MTMR7, ZBTB17, FKBP11, CHCHD4,
TRIM10, FDFT1, TMEM223, RIBC2, STK33, SMC1B, ALLC, DNAJB5, PRIMPOL, DRG2, GPR161, MYL10, SMC1A, STPG4, CPOX, SLC22A2, ZC3H10, CDC37, MED13, RAD9B, VPS29, CARNS1, CIAO2B, VEZT, IZUMO1,
TOPORS, TAS2R1, NTPCR, PDE6A, SAXO6, GRWD1, SYCP2, PCIF1, HEATR6, KCNE5, SERP2, KIAA0319L, NCDN

Link: https://ncbi.nlm.nih.gov/gene/20675
